# giant axonal neuropathy 1

Organism: Homo sapiens
Source: Alliance of Genome Resources disease annotations
Evidence codes: IAGP association of genotype and phenotype; IEA electronic annotation

An axonal neuopathy that is characterized by progressive motor and sensitive peripheral, central nervous system neuropathy, with axonal loss and giant axonal swellings filled with neurofilaments, and has material basis in autosomal recessive inheritance of homozygous or compound heterozygous mutation in the gigaxonin (GAN) gene on chromosome 16q23.

Associated genes (1):
- GAN (gigaxonin): implicated via orthology, IEA based on Gan (Mmu) | implicated, IAGP

Identifier: DOID:0090068
Synonyms: GAN1; giant axonal neuropathy 1 (GAN1); giant axonal neuropathy 1, autosomal recessive; giant axonal neuropathy, autosomal recessive
Parent terms: is a autosomal recessive disease; is a Giant Axonal Neuropathy
